Monocyte, Kidney, Renal Cell Carcinoma
Homo sapiens, CellMarker 2.0

Cell Ontology: CL:0000576
Papers: Tumor and immune reprogramming during immunotherapy in advanced renal cell carcinoma. Cancer cell 2021 (PMID 33711272)
Tissue: Kidney
Condition: Renal Cell Carcinoma

Marker genes (1):
- FCGR3A (Fc gamma receptor IIIa): reported as CD16; experiment (PMID 33711272)
